positive regulation of establishment of protein localization (GO:1904951)
Mus musculus, miEAA, GO Annotations indirect mature

microRNAs (22):
mmu-let-7b-5p, mmu-miR-101a-3p, mmu-miR-101b-3p, mmu-miR-136-5p, mmu-miR-139-5p, mmu-miR-144-3p, mmu-miR-19b-3p, mmu-miR-223-3p, mmu-miR-24-3p, mmu-miR-298-5p, mmu-miR-301b-3p, mmu-miR-3079-3p, mmu-miR-3105-5p, mmu-miR-340-5p, mmu-miR-34a-5p, mmu-miR-3966, mmu-miR-3969, mmu-miR-490-5p, mmu-miR-5046, mmu-miR-532-3p, mmu-miR-669h-5p, mmu-miR-758-3p
